# perinuclear region of cytoplasm

Organism: Candida albicans SC5314
Source: Gene Ontology annotations
Aspect: cellular component
Evidence codes: IBA biological aspect of ancestor; IEA electronic annotation

Cytoplasm situated near, or occurring around, the nucleus.

Genes annotated directly (5):
- TOR1 (phosphatidylinositol kinase-related protein kinase): located in, IEA
- ACT1 (actin): located in, IEA
- RNA1 (GTPase-activating protein): is active in, IBA
- HSP90 (Hsp90 family chaperone): is active in, IBA
- CAALFM_C304260WA (uncharacterized protein): is active in, IBA

Further genes annotated to more specific terms (12):
ARE2, CAALFM_C200790CA, CAALFM_C600890WA, CHO2, CWH43, ERG11, ICE2, KAR2, LRO1, OLE1, OSH2, OSH3

Identifier: GO:0048471
Parent terms: is a cellular anatomical structure; part of cytoplasm
Child terms with annotated genes: perinuclear endoplasmic reticulum (12)
